panobinostat
Homo sapiens, DrugCentral

Targets (12):
- BRD4 (bromodomain containing 4): pIC50 8.3; unclassified
- HDAC1 (histone deacetylase 1): inhibitor; mechanism of action; pKi 9; enzyme
- HDAC10 (histone deacetylase 10): inhibitor; mechanism of action; pKi 7.51; enzyme
- HDAC11 (histone deacetylase 11): inhibitor; mechanism of action; pKi 8.46; enzyme
- HDAC2 (histone deacetylase 2): inhibitor; mechanism of action; pKi 9.19; enzyme
- HDAC3 (histone deacetylase 3): inhibitor; mechanism of action; pKi 8.96; enzyme
- HDAC4 (histone deacetylase 4): inhibitor; mechanism of action; pKi 9.22; enzyme
- HDAC5 (histone deacetylase 5): inhibitor; mechanism of action; pKi 9.15; enzyme
- HDAC6 (histone deacetylase 6): inhibitor; mechanism of action; pKi 9.15; enzyme
- HDAC7 (histone deacetylase 7): inhibitor; mechanism of action; pKi 8.64; enzyme
- HDAC8 (histone deacetylase 8): inhibitor; mechanism of action; pKi 7.66; enzyme
- HDAC9 (histone deacetylase 9): inhibitor; mechanism of action; pKi 8.92; enzyme
